GW852849X
Homo sapiens, DSigDB

Evidence: kinase inhibitor profiling, GSK panel

Targets (4):
- PDGFRA (platelet derived growth factor receptor alpha): 9.53% of control activity at 1uM
- PLK1 (polo like kinase 1): 6.24% of control activity at 0.1uM; 3.7% of control activity at 1uM
- STK10 (serine/threonine kinase 10): 1.0% of control activity at 1uM
- PDGFRB (platelet derived growth factor receptor beta): 13.51% of control activity at 1uM
